microRNA set: exocytic vesicle (GO:0070382)
Species: Rattus norvegicus
Database: miEAA, GO Annotations indirect mature

microRNAs (7):
rno-miR-30a-5p, rno-miR-200a-3p, rno-miR-320-3p, rno-miR-1-3p, rno-miR-292-5p, rno-miR-206-3p, rno-miR-30e-5p
